Organism: Homo sapiens
Source: ChEA3 tissue library, osteoblast
Content: genes co-expressed with the factor in samples of this tissue

Co-expressed genes (300):
SCART1 N4BP2L2 ZNF37BP DNAH1 FAM227A CCDC180 ZNF606 NPIPB4 ZNF529 TMEM67 EFCAB6 MDM4 ZNF493 UBE2Q2P1 ZNF814 DCDC2B PLEKHM1P1 CSPG4P12 TTC34 INPP5B AGO3 ZNF75A EFHC1 ZNF471 RUFY3
RAB11FIP1P1 TBC1D32 BAZ2B PCNX2 ZNF546 ZNF37A SZT2 ZNF225 PEX1 AGO4 TBCK PDXDC2P DYRK1A CCDC144BP SPG11 HYDIN DDHD1 ZNF638 VMAC ZNF717 LRRC37A2 DENND2C CPLANE1 FMO5 CROCCP3
UBN2 CYP46A1 ZNF44 ATM TEX35 ALPK1 RP11-1023L17.1 DST UPK3B SFT2D2 PARGP1 VPS8 SCAND2P FBXL20 ICA1L ZDHHC15 FBXO25 CLIP4 FBXW7 RP11-274B21.1 GTF2IRD2B CREBRF MPDZ TIGD1 TCP11L2
ZSCAN30 EPN3 CLN5 ZC3H14 ZNF808 ATG14 ARIH1 ZBTB37 TP53BP1 NFX1 ARHGAP12 B4GALNT2 GK5 DRC3 ZNF224 CARF BLTP1 DNAI4 LRIG2 PTEN KANSL1L ANKRD10 SBF2 ZNF234 BCLAF3
ZNF264 JMY ZNF91 HYDIN2 ODAD1 MLH3 KCTD18 PCMTD1 DPY19L1P1 DOP1A TRAPPC3L RASGEF1B AMT SNX13 ZNF844 FGF14 SLC16A4 ZNF780B SHPRH ANKRD36 GTF2IP7 ZNF280D MBD5 UBAP1L PGBD2
HIPK3 NRDE2 SERPINA10 LECT2 ABO VPS13B CFL1P1 RBMS3 TRPM7 TUT4 ZNF585B CCDC40 RB1CC1 CFAP69 TTN RALGAPA1 TTBK2 ZNF875 WTIP ADGB PHC3 NBPF12 ZNF33A UBE2Q2P2 CTD-2554C21.2
FCRL5 TBL1XR1 KLHL36 ZBTB20 AC024560.3 PAN3 SELENOP DDR2 UVSSA CATSPER2 BRWD1 HECA RPS4XP5 NXNL2 ZNF652 TECRL CDK13 CSPG4P10 RNPC3 HERC2P9 DMXL1 ACSM3 ANKRD36B KMT2C ACAP2
RIMKLBP2 APOL6 RP11-484L7.2 DELEC1 ZNF527 ZC3H11A XRN1 ZNF708 RGSL1 ABCA7 RP11-317B17.4 CBFA2T2 PFN1P2 GOLM2 ZNF568 SMG1P7 ZNF549 AL138479.3 SLC4A10 BHMT ANKRD20A19P ZBP1 VPS13D GCSAML CTBP2P8
RP11-646I6.3 HPS4 ZNF701 PATJ ZNF846 ESR1 BMS1P1 EFCAB13 WDR73 SCAI GTF2IRD2 WDR27 RC3H1 ATOSA MAF NOTCH2 EPC1 ZFP14 TTC14 BMS1P2 AP3B2 CCDC162P SLC24A2 TOGARAM1 BMPR1A
SETX ERVW-1 FCSK ZNF780A RP11-188C12.2 CCDC66 ABCA9 TOR1AIP2 UBR2 RCOR3 DNAH7 ELK4 EPS15 BICC1 CATSPERT POU5F2 ZBTB44 CD160 FBXL4 METTL21EP ABHD18 ASAP3 KLF8 SLC1A6 USP34
ZNF571 AP000769.1 POLR1HASP RP11-551L14.4 KLHL24 GXYLT2 SERAC1 NCOA2 CSPG4P11 KANSL1 CELF1 PARP6 DPY19L1P2 PCM1 MAGI2 UBR5 LRRC27 SLC38A6 MS4A6A RP11-9J18.1 APPBP2 MCM9 RP11-632K20.7 LHFPL5 TSC1
RP11-484L7.1 USP35 STAG3L5P CCDC144CP TEP1 ANGEL2 SLC30A7 PCNX4 HECTD1 ADAM32 SPATA6L SPEF2 CLEC2D WHAMMP3 PRDM5 VGLL3 ZNF772 EXOSC6 ARHGEF12 BCAS3 ZNF426 MPV17L AASS TMEM106B IFT172

Transcription factor: ZNF333 (zinc finger protein 333)
